pancreatic cancer, susceptibility to, 5
Homo sapiens, GenCC gene-disease validity submissions

Identifier: MONDO:0032867

Genes (1):
- RABL3 (RAB, member of RAS oncogene family like 3): limited (autosomal dominant, Genomics England PanelApp) PMID:31406347
